# proteosome-associated autoinflammatory syndrome 4

Organism: Xenopus laevis
Source: Alliance of Genome Resources disease annotations
Evidence codes: IEA electronic annotation

A proteasome-associated autoinflammatory syndrome that is characterized by onset of panniculitis and erythematous skin lesions in early infancy with variable features of lymphadenopathy, myositis, delayed motor and speech development and autoimmune features and that has material basis in compound heterozygous mutation in the PSMG2 gene on chromosome 18p11.

Associated genes (1):
- psmg2.L (proteasome (prosome, macropain) assembly chaperone 2 L homeolog): implicated via orthology, IEA based on PSMG2 (Hsa)

Identifier: DOID:0060915
Synonyms: PRAAS4; PROTEASOME-ASSOCIATED AUTOINFLAMMATORY SYNDROME 4; PSMG2-RELATED CONDITION
Parent terms: is a autosomal recessive disease; is a proteasome-associated autoinflammatory syndrome
